Organism: Homo sapiens
Source: LncTarD

Negatively regulated targets (1):
- NEAT1 (nuclear paraspeckle assembly transcript 1): Thyroid cancer, sponge, cell proliferation(-);cell migration(-);cell invasion(-); PMID 31524231

Regulator (lncRNA or gene): MIR592 (microRNA 592)
